protein phosphatase inhibitor activity (GO:0004864)
Homo sapiens, miEAA, GO Annotations indirect mature

microRNAs (471):
hsa-let-7b-5p hsa-let-7e-5p hsa-let-7f-2-3p hsa-miR-1-3p hsa-miR-100-5p hsa-miR-105-5p hsa-miR-10b-3p hsa-miR-1178-5p hsa-miR-1182 hsa-miR-1183 hsa-miR-1185-1-3p hsa-miR-1185-2-3p hsa-miR-1200 hsa-miR-1208 hsa-miR-122-5p hsa-miR-1224-3p hsa-miR-1224-5p hsa-miR-1225-3p hsa-miR-1226-3p hsa-miR-1236-3p hsa-miR-1238-3p hsa-miR-1245a hsa-miR-1249-5p hsa-miR-1250-3p hsa-miR-1252-3p
hsa-miR-125b-2-3p hsa-miR-125b-5p hsa-miR-1260b hsa-miR-1269a hsa-miR-1269b hsa-miR-127-5p hsa-miR-1275 hsa-miR-1276 hsa-miR-1277-5p hsa-miR-128-3p hsa-miR-129-5p hsa-miR-1292-3p hsa-miR-1298-3p hsa-miR-1304-3p hsa-miR-1305 hsa-miR-1306-5p hsa-miR-1307-3p hsa-miR-130a-5p hsa-miR-1321 hsa-miR-1323 hsa-miR-1324 hsa-miR-140-3p hsa-miR-142-3p hsa-miR-145-5p hsa-miR-1468-3p
hsa-miR-148b-3p hsa-miR-149-3p hsa-miR-150-5p hsa-miR-151a-3p hsa-miR-155-5p hsa-miR-15a-5p hsa-miR-16-5p hsa-miR-181a-2-3p hsa-miR-181a-5p hsa-miR-1827 hsa-miR-185-5p hsa-miR-18a-3p hsa-miR-190a-3p hsa-miR-1910-3p hsa-miR-1913 hsa-miR-1914-3p hsa-miR-193b-5p hsa-miR-197-5p hsa-miR-199b-5p hsa-miR-19a-3p hsa-miR-19b-3p hsa-miR-203a-3p hsa-miR-205-3p hsa-miR-206 hsa-miR-21-5p
hsa-miR-210-3p hsa-miR-211-3p hsa-miR-212-5p hsa-miR-216a-5p hsa-miR-218-5p hsa-miR-2355-5p hsa-miR-23a-3p hsa-miR-23b-3p hsa-miR-23c hsa-miR-2467-3p hsa-miR-25-3p hsa-miR-2682-5p hsa-miR-26a-5p hsa-miR-26b-5p hsa-miR-28-3p hsa-miR-296-3p hsa-miR-29b-1-5p hsa-miR-29b-2-5p hsa-miR-30a-3p hsa-miR-30a-5p hsa-miR-30b-5p hsa-miR-30c-5p hsa-miR-30d-3p hsa-miR-30d-5p hsa-miR-30e-3p
hsa-miR-30e-5p hsa-miR-3121-5p hsa-miR-3124-3p hsa-miR-3132 hsa-miR-3134 hsa-miR-3144-5p hsa-miR-3147 hsa-miR-3148 hsa-miR-3149 hsa-miR-3152-5p hsa-miR-3155a hsa-miR-3155b hsa-miR-3157-5p hsa-miR-3170 hsa-miR-3171 hsa-miR-3173-3p hsa-miR-3179 hsa-miR-3189-5p hsa-miR-3190-3p hsa-miR-3191-3p hsa-miR-3199 hsa-miR-3201 hsa-miR-3202 hsa-miR-320a-3p hsa-miR-324-3p
hsa-miR-324-5p hsa-miR-329-3p hsa-miR-335-5p hsa-miR-342-5p hsa-miR-34a-3p hsa-miR-34b-5p hsa-miR-3606-5p hsa-miR-3612 hsa-miR-3616-3p hsa-miR-362-3p hsa-miR-3622b-5p hsa-miR-3646 hsa-miR-3652 hsa-miR-3659 hsa-miR-3662 hsa-miR-3663-5p hsa-miR-3667-3p hsa-miR-3678-3p hsa-miR-3680-3p hsa-miR-3680-5p hsa-miR-371a-5p hsa-miR-371b-5p hsa-miR-372-5p hsa-miR-373-5p hsa-miR-374a-3p
hsa-miR-374b-3p hsa-miR-375-3p hsa-miR-377-5p hsa-miR-378a-5p hsa-miR-378j hsa-miR-3911 hsa-miR-3915 hsa-miR-3919 hsa-miR-3922-5p hsa-miR-3925-3p hsa-miR-3928-3p hsa-miR-3935 hsa-miR-3936 hsa-miR-3941 hsa-miR-3942-3p hsa-miR-3976 hsa-miR-411-5p hsa-miR-423-3p hsa-miR-424-3p hsa-miR-4252 hsa-miR-4253 hsa-miR-4257 hsa-miR-4275 hsa-miR-4279 hsa-miR-4282
hsa-miR-4284 hsa-miR-4320 hsa-miR-4323 hsa-miR-4324 hsa-miR-4328 hsa-miR-4423-3p hsa-miR-4425 hsa-miR-4428 hsa-miR-4430 hsa-miR-4434 hsa-miR-4438 hsa-miR-4450 hsa-miR-4451 hsa-miR-4457 hsa-miR-4463 hsa-miR-4476 hsa-miR-4477a hsa-miR-4477b hsa-miR-449b-3p hsa-miR-449c-5p hsa-miR-4501 hsa-miR-450b-3p hsa-miR-450b-5p hsa-miR-4510 hsa-miR-4515
hsa-miR-4516 hsa-miR-451a hsa-miR-4520-2-3p hsa-miR-4524a-5p hsa-miR-4524b-5p hsa-miR-4525 hsa-miR-4529-3p hsa-miR-4530 hsa-miR-4531 hsa-miR-4533 hsa-miR-4534 hsa-miR-455-3p hsa-miR-4638-5p hsa-miR-4651 hsa-miR-4652-5p hsa-miR-4658 hsa-miR-4659a-3p hsa-miR-4659b-3p hsa-miR-4664-5p hsa-miR-4665-5p hsa-miR-4667-5p hsa-miR-4668-5p hsa-miR-4688 hsa-miR-4689 hsa-miR-4690-3p
hsa-miR-4691-3p hsa-miR-4691-5p hsa-miR-4695-5p hsa-miR-4698 hsa-miR-4699-3p hsa-miR-4700-5p hsa-miR-4716-3p hsa-miR-4717-5p hsa-miR-4723-5p hsa-miR-4728-5p hsa-miR-4729 hsa-miR-4739 hsa-miR-4740-3p hsa-miR-4742-3p hsa-miR-4751 hsa-miR-4753-3p hsa-miR-4753-5p hsa-miR-4756-5p hsa-miR-4757-5p hsa-miR-4758-3p hsa-miR-4761-3p hsa-miR-4768-5p hsa-miR-4772-3p hsa-miR-4774-3p hsa-miR-4782-5p
hsa-miR-4786-3p hsa-miR-4791 hsa-miR-4797-5p hsa-miR-4798-5p hsa-miR-484 hsa-miR-485-3p hsa-miR-487b-3p hsa-miR-488-3p hsa-miR-490-5p hsa-miR-491-5p hsa-miR-495-3p hsa-miR-496 hsa-miR-5001-3p hsa-miR-5004-5p hsa-miR-5008-3p hsa-miR-5009-5p hsa-miR-5010-5p hsa-miR-5011-5p hsa-miR-502-3p hsa-miR-505-5p hsa-miR-507 hsa-miR-508-3p hsa-miR-5089-5p hsa-miR-510-3p hsa-miR-513b-3p
hsa-miR-515-5p hsa-miR-5186 hsa-miR-5189-3p hsa-miR-518c-5p hsa-miR-5191 hsa-miR-5194 hsa-miR-519d-5p hsa-miR-519e-5p hsa-miR-520f-5p hsa-miR-539-3p hsa-miR-544b hsa-miR-548a-3p hsa-miR-548aj-5p hsa-miR-548ao-5p hsa-miR-548ar-3p hsa-miR-548aw hsa-miR-548ax hsa-miR-548az-3p hsa-miR-548c-3p hsa-miR-548e-3p hsa-miR-548f-3p hsa-miR-548f-5p hsa-miR-548g-5p hsa-miR-548n hsa-miR-548o-3p
hsa-miR-548u hsa-miR-548x-5p hsa-miR-551b-5p hsa-miR-557 hsa-miR-5581-3p hsa-miR-5582-3p hsa-miR-5584-5p hsa-miR-561-3p hsa-miR-5681a hsa-miR-5681b hsa-miR-5685 hsa-miR-5688 hsa-miR-5695 hsa-miR-5698 hsa-miR-5703 hsa-miR-5706 hsa-miR-574-5p hsa-miR-577 hsa-miR-582-5p hsa-miR-603 hsa-miR-606 hsa-miR-6072 hsa-miR-6077 hsa-miR-608 hsa-miR-6086
hsa-miR-609 hsa-miR-6124 hsa-miR-6127 hsa-miR-6129 hsa-miR-613 hsa-miR-6130 hsa-miR-6133 hsa-miR-6134 hsa-miR-615-3p hsa-miR-616-5p hsa-miR-622 hsa-miR-625-5p hsa-miR-627-3p hsa-miR-629-3p hsa-miR-630 hsa-miR-637 hsa-miR-640 hsa-miR-6499-3p hsa-miR-650 hsa-miR-6501-3p hsa-miR-6505-3p hsa-miR-6505-5p hsa-miR-651-3p hsa-miR-6510-5p hsa-miR-6511a-3p
hsa-miR-6511a-5p hsa-miR-6511b-3p hsa-miR-6513-3p hsa-miR-6513-5p hsa-miR-6515-3p hsa-miR-6516-5p hsa-miR-665 hsa-miR-670-3p hsa-miR-6728-5p hsa-miR-6730-5p hsa-miR-6735-5p hsa-miR-6737-5p hsa-miR-6738-3p hsa-miR-6738-5p hsa-miR-6739-3p hsa-miR-6741-3p hsa-miR-6742-5p hsa-miR-6743-5p hsa-miR-6744-3p hsa-miR-6747-5p hsa-miR-6749-3p hsa-miR-6756-5p hsa-miR-6757-5p hsa-miR-6758-3p hsa-miR-6758-5p
hsa-miR-6759-3p hsa-miR-6766-5p hsa-miR-6768-5p hsa-miR-6772-3p hsa-miR-6778-3p hsa-miR-6782-5p hsa-miR-6785-5p hsa-miR-6790-3p hsa-miR-6790-5p hsa-miR-6791-3p hsa-miR-6792-3p hsa-miR-6792-5p hsa-miR-6794-5p hsa-miR-6797-5p hsa-miR-6807-5p hsa-miR-6808-3p hsa-miR-6808-5p hsa-miR-6809-3p hsa-miR-6810-5p hsa-miR-6812-5p hsa-miR-6813-3p hsa-miR-6819-5p hsa-miR-6821-3p hsa-miR-6825-5p hsa-miR-6829-3p
hsa-miR-6832-5p hsa-miR-6833-3p hsa-miR-6833-5p hsa-miR-6836-3p hsa-miR-6839-5p hsa-miR-6840-3p hsa-miR-6843-3p hsa-miR-6845-3p hsa-miR-6848-3p hsa-miR-6855-5p hsa-miR-6856-5p hsa-miR-6857-5p hsa-miR-6858-5p hsa-miR-6862-5p hsa-miR-6870-5p hsa-miR-6872-3p hsa-miR-6873-5p hsa-miR-6875-3p hsa-miR-6876-5p hsa-miR-6878-3p hsa-miR-6881-3p hsa-miR-6883-5p hsa-miR-6886-3p hsa-miR-6890-3p hsa-miR-6891-3p
hsa-miR-6891-5p hsa-miR-6893-5p hsa-miR-6894-5p hsa-miR-6895-3p hsa-miR-7-1-3p hsa-miR-7-2-3p hsa-miR-7-5p hsa-miR-708-3p hsa-miR-7106-5p hsa-miR-7111-5p hsa-miR-7154-3p hsa-miR-7155-5p hsa-miR-7159-3p hsa-miR-7161-5p hsa-miR-744-5p hsa-miR-7515 hsa-miR-758-3p hsa-miR-765 hsa-miR-766-3p hsa-miR-766-5p hsa-miR-769-3p hsa-miR-769-5p hsa-miR-7843-3p hsa-miR-7844-5p hsa-miR-7847-3p
hsa-miR-7850-5p hsa-miR-7853-5p hsa-miR-7854-3p hsa-miR-7973 hsa-miR-7977 hsa-miR-802 hsa-miR-8052 hsa-miR-8058 hsa-miR-8066 hsa-miR-8079 hsa-miR-8082 hsa-miR-8089 hsa-miR-8485 hsa-miR-873-3p hsa-miR-877-3p hsa-miR-92a-2-5p hsa-miR-92a-3p hsa-miR-93-5p hsa-miR-938 hsa-miR-940 hsa-miR-96-5p
